Compound: BI00645435
Species: Homo sapiens
Database: Probes & Drugs

Targets (32):
- CSNK1A1 (casein kinase 1 alpha 1): inhibitor; biochemical pActivity 6.0
- RPS6KA1 (ribosomal protein S6 kinase A1): inhibitor; biochemical pActivity 6.28
- STK17A (serine/threonine kinase 17a): inhibitor
- CLK4 (CDC like kinase 4): inhibitor; biochemical pActivity 6.03
- RPS6KA3 (ribosomal protein S6 kinase A3): inhibitor; biochemical pActivity 8.96; cellular pActivity 8.35
- RPS6KB1 (ribosomal protein S6 kinase B1): inhibitor; biochemical pActivity 6.97
- PDGFRB (platelet derived growth factor receptor beta): inhibitor; biochemical pActivity 5.78
- NUAK1 (NUAK family kinase 1): inhibitor; biochemical pActivity 6.96
- DYRK1A (dual specificity tyrosine phosphorylation regulated kinase 1A): inhibitor; biochemical pActivity 5.68
- PRKD1 (protein kinase D1): inhibitor; biochemical pActivity 7.46
- RPS6KA2 (ribosomal protein S6 kinase A2): biochemical pActivity 8.96
- PI4KB (phosphatidylinositol 4-kinase beta): inhibitor; biochemical pActivity 6.24
- NISCH (nischarin): biochemical pActivity 7.01
- FGFR2 (fibroblast growth factor receptor 2): biochemical pActivity 6.5
- MAP3K5 (mitogen-activated protein kinase kinase kinase 5): inhibitor; biochemical pActivity 5.64
- MAP3K6 (mitogen-activated protein kinase kinase kinase 6): inhibitor; biochemical pActivity 5.77
- PKN2 (protein kinase N2): inhibitor; biochemical pActivity 5.76
- PDGFRA (platelet derived growth factor receptor alpha): biochemical pActivity 6.02
- RET (ret proto-oncogene): biochemical pActivity 6.79
- CLK1 (CDC like kinase 1): inhibitor; biochemical pActivity 6.03
- RPS6KA6 (ribosomal protein S6 kinase A6): inhibitor; biochemical pActivity 8.27
- ADORA2A (adenosine A2a receptor): biochemical pActivity 5.85
- ADRA1A (adrenoceptor alpha 1A): biochemical pActivity 6.04
- STK17B (serine/threonine kinase 17b): inhibitor
- CLK2 (CDC like kinase 2): biochemical pActivity 6.95
- ADRA1B (adrenoceptor alpha 1B): biochemical pActivity 7.28
- LRRK2 (leucine rich repeat kinase 2): inhibitor; biochemical pActivity 7.8
- FLT3 (fms related receptor tyrosine kinase 3): biochemical pActivity 6.15
- NUAK2 (NUAK family kinase 2): inhibitor; biochemical pActivity 6.42
- PRKD3 (protein kinase D3): inhibitor; biochemical pActivity 5.83
- PRKD2 (protein kinase D2): inhibitor; biochemical pActivity 6.14
- ADRB2 (adrenoceptor beta 2): biochemical pActivity 5.74
